Organism: Candida tropicalis MYA-3404
Source: Gene Ontology annotations
Aspect: molecular function
Evidence codes: IEA electronic annotation

Genes annotated directly: enables, IEA (43):
CTRG_05023, CTRG_00638, CTRG_03209, PMA1, CTRG_05498, PIF1, ADP1, ROA1, CTRG_00286, CTRG_03763, SNQ2, CTRG_02526, CEF3, GCN20, PXA2, CTRG_03204, PXA1, MDL2, CTRG_02606, MDN1, MSI3, MDL1, ATM1, CAF16, CTRG_04676,
CET1, CDR4, CTRG_02609, CTRG_02082, YOR1, RLI1, CTRG_01205, CTRG_01398, ELF1, CTRG_03526, CTRG_03034, CTRG_02576, HST6, CDR2, CTRG_02081, MODF, KRE30, MDR1

GO term: ATP hydrolysis activity
Catalysis of the reaction: ATP + H2O = ADP + H+ phosphate. ATP hydrolysis is used in some reactions as an energy source, for example to catalyze a reaction or drive transport against a concentration gradient.
Identifier: GO:0016887
Synonyms: adenosine 5'-triphosphatase activity; adenosine triphosphatase activity; adenosinetriphosphatase activity; ATP hydrolase activity; ATP phosphohydrolase activity
Parent terms: is a ribonucleoside triphosphate phosphatase activity; part of ATP-dependent activity
